Phenotype: head (part 2 of 5)
Species: Danio rerio
Database: ZFIN single-gene phenotypes, by affected structure or process
Description: Organism subdivision which is the part of the body which consists of the cranial and pharyngeal regions.
Identifier: ZFA:0001114
Parent terms: is a organism subdivision
Child terms with annotated genes: eye (2083); naris (2); oral region (453); barbel (6); cranium (955); cranial vasculature (214); pharyngeal arch (886); maxillary barbel (1); snout (3); cranial motor neuron (14); facial lymphatic network (8); cephalic mesoderm (1)
Aspect: zebrafish anatomy
Further genes annotated only to more specific terms: 1754

Genes whose perturbation gives this phenotype, continued:
- dkc1: (decreased size) WT + MO1-dkc1 ZDB-PUB-120203-6; (decreased size) dkc1<elu3/elu3> (TU) ZDB-PUB-200620-13
- dkk1b: (truncated) WT + MO1-dkk1b ZDB-PUB-051221-5
- dkk3a: (decreased size) WT + MO1-dkk3a ZDB-PUB-100322-10
- dlst: (pointed) dlst<hi1903cTg/hi1903cTg> ZDB-PUB-040708-1; (decreased width) dlst<hi1903cTg/hi1903cTg> ZDB-PUB-040708-1
- dlx1a (distal-less homeobox 1a): (decreased size) WT + MO1-dlx1a ZDB-PUB-071227-20
- dlx2a: (decreased size) WT + MO2-dlx2a ZDB-PUB-071227-20; (apoptotic) WT + MO2-dlx2a ZDB-PUB-071227-20
- dlx5a: (increased amount) dlx5a<j1073aGt/j1073aGt> ZDB-PUB-191204-12; (decreased amount) dlx5a<j1073aGt/j1073aGt> ZDB-PUB-191204-12
- dmap1: (decreased width) dmap1<hi3721Tg/hi3721Tg> ZDB-PUB-040708-1
- dmrt2b: (decreased size) TU + MO3-dmrt2b ZDB-PUB-181021-1; (decreased size) dmrt2b<ioz21/ioz21> (TU) ZDB-PUB-181021-1
- dnaaf1: (decreased size) WT + MO3-dnaaf1 ZDB-PUB-100302-5
- dnai4: (hydrocephalic) WT + MO1-dnai4 ZDB-PUB-180731-13; (hydrocephalic) WT + MO2-dnai4 ZDB-PUB-180731-13
- dnmt3bb.2: (decreased size) WT + MO1-dnmt3bb.2 ZDB-PUB-091215-18
- dns: (apoptotic) dns<te350/te350> ZDB-PUB-970210-12
- dpep2: (decreased size) WT + MO1-dpep2 ZDB-PUB-151109-1
- dpm1 (dolichyl-phosphate mannosyltransferase subunit 1, catalytic): (decreased size) AB + MO3-dpm1 ZDB-PUB-160106-5; (decreased size) AB + MO4-dpm1 ZDB-PUB-160106-5
- drc4: (hydrocephalic) WT + MO1-drc4 ZDB-PUB-110613-39; (hydrocephalic) WT + MO1-drc4 ZDB-PUB-090330-2
- drs: (decreased size) drs<rk14/rk14> ZDB-PUB-090422-9
- dscaml1: (increased length) dscaml1<vt1/+> (AB/TL) ZDB-PUB-191108-5; (decreased width) dscaml1<vt1/vt1> (AB/TL) ZDB-PUB-191108-5
- dtl: (flat) dtl<hi447Tg/hi447Tg> ZDB-PUB-040708-1; (flat) dtl<hi447Tg/hi447Tg> ZDB-PUB-080826-21
- dtwd2: (morphology) WT + MO1-dtwd2 ZDB-PUB-151109-1
- dtymk (deoxythymidylate kinase (thymidylate kinase)): (decreased distribution) dtymk<zf3834/zf3834> (AB) ZDB-PUB-211221-7; (decreased size) dtymk<zf3834/zf3834> (AB) ZDB-PUB-211221-7; (cell population proliferation decreased process quality) dtymk<zf3834/zf3834> (AB) ZDB-PUB-211221-7
- duox: (has fewer parts of type barbel) duox<sa9892/sa9892> ZDB-PUB-190201-2; (lacks all parts of type barbel) duox<sa13017/+>; duox<sa9892/+> ZDB-PUB-190201-2; (lacks all parts of type barbel) duox<sa9892/sa9892> ZDB-PUB-190201-2; 1 more
- dusp26: (decreased size) WT + MO1-dusp26 ZDB-PUB-170714-11
- dusp4: (decreased size) WT + MO2-dusp4 ZDB-PUB-080826-43; (necrotic) WT + MO2-dusp4 ZDB-PUB-080826-43; (necrotic) WT + MO1-dusp4 ZDB-PUB-080826-43; 1 more
- dvl2: (decreased size) WT + MO2-dvl2 ZDB-PUB-141203-70; (morphology) dvl2<sdu15/sdu15> ZDB-PUB-180807-5
- dync1i2a: (mitotic spindle disorganized) zf195Tg + MO1-dync1i2a ZDB-PUB-190514-2; (condensed chromosome misaligned with head mitotic spindle microtubule) zf195Tg + MO1-dync1i2a ZDB-PUB-190514-2; (apoptotic process increased occurrence) zf195Tg + MO1-dync1i2a ZDB-PUB-190514-2; 1 more
- dyrk1b: (decreased size) WT + MO1-dyrk1b ZDB-PUB-091221-23
- eaf1: (decreased size) AB + MO1-eaf1 ZDB-PUB-090424-17
- eaf2: (decreased size) AB + MO1-eaf2 ZDB-PUB-090424-17
- ebna1bp2: (necrotic) ebna1bp2<hi3625aTg/hi3625aTg> ZDB-PUB-040708-1; (decreased size) ebna1bp2<hi3625aTg/hi3625aTg> ZDB-PUB-040708-1
- ect2: (necrotic) ect2<hi3820aTg/hi3820aTg> ZDB-PUB-040708-1; (flat) ect2<hi3820aTg/hi3820aTg> ZDB-PUB-040708-1
- edn1: (lacks all parts of type ventral intermandibularis anterior) edn1<tf216b/tf216b> ZDB-PUB-000824-27; (lacks all parts of type ventral intermandibularis posterior) edn1<tf216b/tf216b> ZDB-PUB-000824-27
- eef1a1l1: (decreased size) eef1a1l1<hi1116bTg/hi1116bTg> ZDB-PUB-040708-1
- eef1a2: (decreased size) WT + MO1-eef1a2 ZDB-PUB-170916-10; (decreased size) WT + MO2-eef1a2 ZDB-PUB-170916-10
- eftud2: (decreased size) eftud2<fn10a/fn10a> (TL) ZDB-PUB-161203-16; (apoptotic) eftud2<fn10a/fn10a> (TL) ZDB-PUB-161203-16; (decreased size) eftud2<mw704/mw704> ZDB-PUB-150630-11; 1 more
- eif2ak3 (eukaryotic translation initiation factor 2 alpha kinase 3): (decreased length) pek<td14/td14> ZDB-PUB-970210-30
- eif2b2: (decreased size) eif2b2<sa17223/sa17223> ZDB-PUB-201212-20
- eif2b5: (decreased size) eif2b5<zc102/zc102> ZDB-PUB-201212-20
- eif3d: (decreased size) eif3d<hi2230Tg/hi2230Tg> ZDB-PUB-040708-1
- eif3ea: (decreased size) eif3ea<hi2470Tg/hi2470Tg> ZDB-PUB-040708-1
- eif3f: (decreased size) AB + MO1-eif3f ZDB-PUB-100105-30
- eif3g: (decreased size) eif3g<hi3663Tg/hi3663Tg> ZDB-PUB-040708-1; (necrotic) eif3g<hi3663Tg/hi3663Tg> ZDB-PUB-040708-1
- eif3hb: (immature) AB + MO1-eif3hb ZDB-PUB-100105-30
- eif4a1a: (decreased size) eif4a1a<hi2596Tg/hi2596Tg> ZDB-PUB-040708-1
- eif4a3: (decreased size) AB + MO1-eif4a3 + MO2-eif4a3 ZDB-PUB-210430-12; (decreased size) eif4a3<ouc6/ouc6> ZDB-PUB-210430-12
- elf3: (decreased size) AB + MO1-elf3 ZDB-PUB-221118-3; (decreased size) AB + MO2-elf3 ZDB-PUB-221118-3
- elna: (lesioned) elna<sa12235/sa12235> ZDB-PUB-230706-52; (lesioned) elna<sa12235/+> ZDB-PUB-230706-52
- eng (endoglin): (vasculature decreased amount) eng<mu130/mu130> ZDB-PUB-170523-5; (vasculature decreased amount) eng<mu130/+> ZDB-PUB-170523-5
- enpp2: (circular) AB + MO1-enpp2 ZDB-PUB-160324-4; (edematous) AB + MO1-enpp2 ZDB-PUB-111024-4; (circular) AB + MO2-enpp2 ZDB-PUB-160324-4
- epas1b: (decreased size) WT + MO1-epas1b ZDB-PUB-110520-12
- erc1b: (decreased length) kim<m533/m533> (AB) ZDB-PUB-970210-31
- ercc6: (decreased size) AB + MO2-ercc6 ZDB-PUB-150624-6; (hydrocephalic) AB + MO2-ercc6 ZDB-PUB-150624-6
- erg: (hemorrhagic) AB + MO3-erg ZDB-PUB-081008-10; (hemorrhagic) AB + MO2-erg ZDB-PUB-081008-10
- esco2: (necrotic) esco2<uab1/uab1> ZDB-PUB-150606-7; (decreased size) WT + MO1-esco2 ZDB-PUB-110609-59; (hypoplastic) WT + MO1-esco2 ZDB-PUB-131112-2; 6 more
- esf1: (apoptotic process increased occurrence) esf1<ouc3/ouc3> (TU) ZDB-PUB-180804-5; (cell population proliferation decreased occurrence) esf1<ouc3/ouc3> (TU) ZDB-PUB-180804-5; (morphology) esf1<ouc3/ouc3> (TU) ZDB-PUB-180804-5; 3 more
- espl1: (apoptotic) espl1<cz280/cz280> (WIK) ZDB-PUB-070122-27; (decreased size) espl1<cz280/cz280> (WIK) ZDB-PUB-070122-27
- esrra: (apoptotic process increased occurrence) WT + MO3-esrra + MO4-esrra ZDB-PUB-151216-21
- esrrgb: (decreased size) WT + MO1-esrrgb ZDB-PUB-140513-127; (decreased size) WT + MO2-esrrgb ZDB-PUB-140513-127
- etf1b: (decreased size) etf1b<la029646Tg/la029646Tg> ZDB-PUB-180607-7; (decreased size) WT + MO1-etf1b ZDB-PUB-151109-1
- etfa: (decreased size) etfa<vu463/vu463> ZDB-PUB-130710-30
- etfdh: (decreased size) etfdh<p6di/p6di> ZDB-PUB-091221-31; (decreased size) WT + MO1-etfdh ZDB-PUB-091221-31
- etv5a: (hemorrhagic) WT + MO1-etv5a ZDB-PUB-160202-11; (decreased size) WT + MO1-etv5a ZDB-PUB-160202-11
- exoc2: (edematous) exoc2<hi96Tg/hi96Tg> ZDB-PUB-040708-1
- exoc7 (exocyst complex component 7): (decreased diameter) exoc7<mh111/mh111> ZDB-PUB-200229-4; (edematous) exoc7<mh111/mh111> ZDB-PUB-200229-4
- exosc2: (decreased size) exosc2<oi1/oi1> ZDB-PUB-201219-1
- exosc4 (exosome component 4): (decreased size) exosc4<hi340bTg/hi340bTg> ZDB-PUB-040708-1
- exosc5: (decreased size) ku20Tg + CRISPR1-exosc5 ZDB-PUB-200805-1; (decreased size) EKW + CRISPR1-exosc5 ZDB-PUB-200805-1
- exosc8: (decreased size) exosc8<hi1011Tg/hi1011Tg> ZDB-PUB-040708-1; (decreased size) exosc8<cu201/cu201> ZDB-PUB-200613-4; (apoptotic process increased occurrence) exosc8<cu201/cu201> ZDB-PUB-200613-4
- exosc9: (decreased size) WT + CRISPR2-exosc9 ZDB-PUB-180508-10; (decreased size) exosc9<cu202/cu202> ZDB-PUB-200613-4; (apoptotic process increased occurrence) exosc9<cu202/cu202> ZDB-PUB-200613-4; 1 more
- eya1: (circular) eya1<hi2933Tg/hi2933Tg> ZDB-PUB-040708-1
- f3a: (hemorrhagic) TU + MO1-f3a ZDB-PUB-220408-2
- fabp3: (decreased size) WT + MO1-fabp3 ZDB-PUB-130710-132; (malformed) WT + MO1-fabp3 ZDB-PUB-130710-132; (decreased size) WT + MO2-fabp3 ZDB-PUB-130710-132; 1 more
- fam168a: (decreased size) WT + MO1-fam168a ZDB-PUB-200804-7
- fam168b: (decreased size) WT + MO1-fam168b ZDB-PUB-200804-7; (decreased size) fam168b<hza8/hza8> ZDB-PUB-200804-7
- fam32a: (decreased size) fam32a<hi3885Tg/hi3885Tg> ZDB-PUB-070601-2; (quality) fam32a<hi3885Tg> ZDB-PUB-060503-2
- fam50a: (increased amount) fam50a<ck125a/ck125a> ZDB-PUB-200728-5; (deformed) fam50a<ck125a/ck125a> ZDB-PUB-200728-5; (decreased amount) fam50a<ck125a/ck125a> ZDB-PUB-200728-5; 1 more
- fas: (edematous) AB + MO1-fas ZDB-PUB-140730-3
- faslg: (edematous) AB + MO1-faslg ZDB-PUB-140730-3
- fbl (fibrillarin rRNA 2'-O-methyltransferase): (decreased size) fbl<hi2581Tg/hi2581Tg> ZDB-PUB-040708-1; (decreased size) fbl<hi2581Tg/hi2581Tg> ZDB-PUB-180227-2
- fbxo5: (decreased size) fbxo5<hi2648Tg/hi2648Tg> ZDB-PUB-090828-20; (decreased size) fbxo5<hi2648Tg/hi2648Tg> ZDB-PUB-040708-1; (cell death increased process quality) WT + MO4-fbxo5 ZDB-PUB-121102-7; 4 more
- fen1: (decreased size) fen1<hi4026Tg/hi4026Tg> ZDB-PUB-040708-1
- fer1l6: (shape) fer1l6<sa16199/sa16199> ZDB-PUB-181206-11; (decreased size) WT + MO1-fer1l6 ZDB-PUB-181206-11; (edematous) fer1l6<sa16199/sa16199> ZDB-PUB-181206-11; 1 more
- fgf3: (lacks all parts of type glossopharyngeal ganglion) fgf3<t26212/t26212>; w37Tg ZDB-PUB-140220-17; (lacks all parts of type vagal ganglion 1) fgf3<t26212/t26212>; w37Tg ZDB-PUB-140220-17; (lacks all parts of type vagal ganglion 2) fgf3<t26212/t26212>; w37Tg ZDB-PUB-140220-17; 1 more
- fgf8a: (decreased size) fgf8a<ti282a/ti282a> ZDB-PUB-190902-20; (anterior region decreased width) fgf8a<ti282a/ti282a> ZDB-PUB-190902-20; (decreased size) fgf8a<ti282a/+> ZDB-PUB-190902-20; 1 more
- fgfbp1a: (necrotic) WT + MO1-fgfbp1a ZDB-PUB-100420-39
- fgfr3: (decreased size) fgfr3<zf3389/zf3389> (AB) ZDB-PUB-200710-20; (decreased size) fgfr3<zf3388/zf3388> (AB) ZDB-PUB-200710-20
- fkrp: (morphology) AB + MO3-fkrp ZDB-PUB-091215-30; (morphology) AB + MO2-fkrp ZDB-PUB-091215-30
- fli1: (hemorrhagic) AB + MO2-fli1 ZDB-PUB-081008-10
- flvcr1: (decreased size) WT + MO3-flvcr1 ZDB-PUB-150325-14
- fmr1: (anterior-most region flattened) WT + MO1-fmr1 + MO2-fmr1 ZDB-PUB-061031-11; (anterior-most region truncated) WT + MO1-fmr1 + MO2-fmr1 ZDB-PUB-061031-11
- fosab: (cell death increased occurrence) WT + MO2-fosab ZDB-PUB-230904-62; (decreased amount) WT + CRISPR1-fosab + CRISPR2-fosab ZDB-PUB-230904-62; (cell death increased occurrence) WT + CRISPR1-fosab + CRISPR2-fosab ZDB-PUB-230904-62; 3 more
- foxc1a: (decreased size) foxc1a<el543/el543> ZDB-PUB-180520-1; (deformed) foxc1a<ua1017/ua1017> (AB) ZDB-PUB-210204-1
- foxd3: (has fewer parts of type melanocyte) foxd3<ct110aRGt/ct110aRGt> ZDB-PUB-121220-10; (decreased size) WT + MO1-foxd3 ZDB-PUB-060105-21
- foxd5: (decreased size) WT + MO1-foxd5 ZDB-PUB-091023-32
- foxe1: (decreased size) WT + MO1-foxe1 ZDB-PUB-090616-16; (decreased size) WT + MO2-foxe1 ZDB-PUB-090616-16
- foxl1: (degenerate) WT + MO1-foxl1 ZDB-PUB-061222-15; (degenerate) WT + MO2-foxl1 ZDB-PUB-061222-15
- foxm1: (apoptotic) sd2Tg; y1Tg + MO1-foxm1 ZDB-PUB-050818-2
- foxo3a: (malformed) AB + MO1-foxo3a ZDB-PUB-100806-8
- foxo3b: (decreased thickness) AB + MO2-foxo3b ZDB-PUB-110920-27; (decreased thickness) AB + MO1-foxo3b ZDB-PUB-110920-27
- frk: (flattened) WT + MO1-frk + MO2-frk ZDB-PUB-220908-8
- fryl (FRY like transcription coactivator): (malformed) WT + MO1-fryl ZDB-PUB-151109-1
- fsb: (morphology) fsb<jj291/jj291> (AB) ZDB-PUB-070629-12
- fscn1a: (cell death increased occurrence) vu234Tg + MO1-fscn1a + MO4-tp53 ZDB-PUB-161224-16
- fto: (decreased size) AB/TL + MO1-fto ZDB-PUB-140415-24
- ftt: (decreased size) ftt<tft9/tft9> (AB) ZDB-PUB-110119-23
- furina: (decreased size) WT + MO4-furina ZDB-PUB-160927-2; (anterior region truncated) furina<tg419/tg419> ZDB-PUB-970210-19; (decreased amount) furina<pku336/pku336> ZDB-PUB-211009-4
- fxn: (cell death increased process quality) WT + MO1-fxn ZDB-PUB-250109-59; (opaque) WT + MO1-fxn ZDB-PUB-250109-59
- fxyd6: (decreased size) WT + MO2-fxyd6 ZDB-PUB-070614-15; (decreased size) WT + MO1-fxyd6 ZDB-PUB-070614-15
- gabarapa: (hypoplastic) WT + MO1-gabarapa ZDB-PUB-100202-14; (hypoplastic) WT + MO2-gabarapa ZDB-PUB-100202-14
- gabarapb: (decreased size) WT + MO1-gabarapb ZDB-PUB-141203-70
- gal: (increased amount) gal<t12ae/t12ae> ZDB-PUB-200108-6; (decreased amount) gal<t12ae/t12ae> ZDB-PUB-200108-6
- galr1a: (increased amount) galr1a<t1npm/t1npm> ZDB-PUB-200108-6; (decreased amount) galr1a<t1npm/t1npm> ZDB-PUB-200108-6
- gan: (atrophied) AB + MO1-gan ZDB-PUB-190911-9
- gars1: (decreased size) gars1<s266/s266> ZDB-PUB-160325-7
- gart: (quality) gart<hi3526bTg> ZDB-PUB-060503-2
- gas7a (growth arrest specific 7a): (upper region flattened) TU + MO2-gas7a ZDB-PUB-121102-19
- gau: (decreased size) gau<rk16/rk16> ZDB-PUB-090422-9
- gbf1: (has fewer parts of type melanocyte) gbf1<tsu3994/tsu3994> ZDB-PUB-161224-23
- gbx2: (decreased amount) AB + MO2-gbx2 ZDB-PUB-190804-2
- gch1: (increased amount) gch1<zf3631/zf3631> (AB) ZDB-PUB-211211-8; (decreased amount) gch1<zf3631/zf3631> (AB) ZDB-PUB-211211-8
- gch2: (xanthophore discolored) gch2<vc44/vc44> ZDB-PUB-190322-11
- gdf11: (dorsal-ventral axis decreased thickness) gdf11<b1396/b1396> ZDB-PUB-210612-1
- gemin5: (decreased size) gemin5<it343/it343> ZDB-PUB-210928-14
- get1: (decreased size) get1<hi1482Tg/hi1482Tg> ZDB-PUB-040708-1
- gigyf2: (morphology) AB + MO1-gigyf2 ZDB-PUB-100112-28; (edematous) AB + MO1-gigyf2 ZDB-PUB-100112-28
- gins3: (decreased size) gins3<hi1241Tg/hi1241Tg> ZDB-PUB-040708-1; (decreased width) gins3<hi1241Tg/hi1241Tg> ZDB-PUB-040708-1; (flat) gins3<hi1241Tg/hi1241Tg> ZDB-PUB-040708-1
- gldc: (necrotic) WT + MO1-gldc + MO2-gldc ZDB-PUB-221224-9
- gle1: (decreased size) AB + MO1-gle1 + MO2-gle1 ZDB-PUB-200528-12; (cell necrotic) WT + MO1-gle1 + MO2-gle1 ZDB-PUB-141026-3; (decreased size) gle1<hi4161aTg/hi4161aTg> ZDB-PUB-040708-1; 4 more
- gln: (decreased size) gln<s839/s839> (TL) ZDB-PUB-070614-17
- glw: (decreased size) glw<b871/b871> ZDB-PUB-061227-7
- gmfb: (absent) gmfb<zf2158/zf2158> ZDB-PUB-180418-43
- gnl2: (apoptotic) gnl2<bw41c/bw41c> ZDB-PUB-131218-11; (decreased size) gnl2<bw41c/bw41c> ZDB-PUB-131218-11
- gnl3: (decreased size) gnl3<hi299Tg/hi299Tg> ZDB-PUB-040708-1; (decreased size) gnl3<hu3259/hu3259> ZDB-PUB-131218-11; (apoptotic) gnl3<hu3259/hu3259> ZDB-PUB-131218-11
- gnl3l: (decreased size) gnl3l<hi1437Tg/hi1437Tg> ZDB-PUB-131218-11; (apoptotic) gnl3l<hi1437Tg/hi1437Tg> ZDB-PUB-131218-11; (decreased size) gnl3l<hi1437Tg/hi1437Tg> ZDB-PUB-040708-1
- gnptab: (increased amount) WT + MO1-gnptab ZDB-PUB-150926-4; (decreased amount) WT + MO1-gnptab ZDB-PUB-150926-4
- gon4lb: (decreased length) RW + MO1-gon4lb ZDB-PUB-241106-8; (decreased size) gon4lb<tu24/tu24> ZDB-PUB-100105-1; (decreased size) gon4lb<sq3/sq3> ZDB-PUB-070330-17; 2 more
- got2a: (decreased size) WT + MO1-got2a ZDB-PUB-190820-6
- gpc4: (decreased size) gpc4<hi1688Tg/hi1688Tg> ZDB-PUB-040708-1
- gper1: (decreased size) WT + MO1-gper1 ZDB-PUB-130422-13; (decreased size) WT + MO2-gper1 ZDB-PUB-130422-13
- grb14: (decreased size) WT + MO2-grb14 ZDB-PUB-170906-6
- gria2a: (decreased size) WT + MO1-gria2a ZDB-PUB-140514-8; (apoptotic process increased process quality) WT + MO1-gria2a ZDB-PUB-140514-8
- grinaa: (increased amount) grinaa<ihb550Gt/ihb550Gt> ZDB-PUB-190608-6; (decreased amount) grinaa<ihb550Gt/ihb550Gt> ZDB-PUB-190608-6
- grinab: (morphology) WT + MO1-grinab ZDB-PUB-120117-10
- grip2a (glutamate receptor interacting protein 2a): (decreased size) grip2a<t2800> ZDB-PUB-050913-5; (cell undifferentiated) grip2a<t2800> ZDB-PUB-050913-5; (aplastic/hypoplastic) grip2a<p06ucal> ZDB-PUB-160217-1; 5 more
- grk1b: (decreased amount) grk1b<nc201/nc201> ZDB-PUB-181030-6
- grk3: (decreased size) WT + MO1-grk3 ZDB-PUB-081001-3; (increased size) AB + MO2-grk3 ZDB-PUB-090616-35
- grk7a: (absent) grk7a<nc200/nc200> ZDB-PUB-181030-6
- gsc: (truncated) WT + MO1-gsc ZDB-PUB-051221-5; (hypoplastic) WT + MO1-gsc ZDB-PUB-051221-5
- gspt1l: (decreased size) gspt1l<cq37/cq37> ZDB-PUB-170313-1
- gtf3aa (general transcription factor IIIAa): (decreased size) gtf3aa<hi2487Tg/hi2487Tg> ZDB-PUB-040708-1
- gtf3c5: (decreased depth) AB + CRISPR2-gtf3c5 ZDB-PUB-240324-6; (decreased depth) AB + CRISPR1-gtf3c5 ZDB-PUB-240324-6
- gtpbp4: (decreased size) gtpbp4<hi2345Tg/hi2345Tg> ZDB-PUB-040708-1
- h2az2a (H2A.Z variant histone 2a): (melanocyte decreased amount) h2az2a<zf3350/zf3350> ZDB-PUB-200227-2; (melanocyte decreased amount) WT + MO1-h2az2a ZDB-PUB-200227-2
- h2az2b: (necrotic) WT + MO1-h2az2b ZDB-PUB-171104-2
- hacl2 (2-hydroxyacyl-CoA lyase 2): (malformed) WT + MO1-ilvbl ZDB-PUB-151109-1; (edematous) WT + MO1-ilvbl ZDB-PUB-151109-1
- hai: (flat) hai<m114/m114> (AB) ZDB-PUB-970210-31
- ham: (decreased length) ham<to16/to16> ZDB-PUB-970210-30; (decreased length) ham<te296c/te296c> ZDB-PUB-970210-30
- hamp: (decreased amount) WT + MO1-hamp ZDB-PUB-160529-8
- hars: (decreased size) hars<cq34/cq34> ZDB-PUB-180511-5; (increased amount) hars<cq34/cq34> ZDB-PUB-180511-5; (increased amount) TL + MO1-hars ZDB-PUB-190528-33; 1 more
- hdac1: (decreased amount) AB + MO1-hdac1 ZDB-PUB-160728-14; (increased amount) AB + MO1-hdac1 ZDB-PUB-160728-14; (blood circulation arrested) hdac1<hi1618Tg/hi1618Tg> ZDB-PUB-040920-6; 4 more
- hdac3: (circular) hdac3<hi2786aTg/hi2786aTg> ZDB-PUB-040708-1; (decreased size) hdac3<hi2786aTg/hi2786aTg> ZDB-PUB-040708-1
- hdac4: (anterior-most region decreased size) AB + MO1-hdac4 + MO2-hdac4 ZDB-PUB-120611-1; (decreased length) hdac4<aik3/aik3> (AB) ZDB-PUB-190116-6; (anterior-most region antero-posteriorly flattened) AB + MO1-hdac4 + MO2-hdac4 ZDB-PUB-120611-1; 1 more
- hdac8: (structure) AB + MO2-hdac8 ZDB-PUB-180922-8; (structure) AB + MO3-hdac8 ZDB-PUB-180922-8
- heatr1: (decreased size) heatr1<hi932Tg/hi932Tg> ZDB-PUB-040708-1; (flat) heatr1<hi932Tg/hi932Tg> ZDB-PUB-040708-1
- hel: (decreased size) hel<tg287/tg287> ZDB-PUB-140224-11
- hells: (aplastic/hypoplastic) WT + MO3-hells ZDB-PUB-170214-92
- hen: (decreased length) hen<tu248/tu248> ZDB-PUB-970210-30; (decreased length) hen<tq251f/tq251f> ZDB-PUB-970210-30; (decreased length) hen<tt209b/tt209b> ZDB-PUB-970210-30
- hexb: (hexosaminidase activity decreased process quality) hexb<re04/re04> ZDB-PUB-190530-9; (decreased size) WT + MO1-hexb + MO2-hexb ZDB-PUB-090429-4
- hhip: (increased volume) hhip<hu418b/hu418b> ZDB-PUB-050831-3
- hif1ab: (increased amount) WT + MO3-hif1ab ZDB-PUB-151219-3
- hinfp: (decreased size) hinfp<hi286Tg/hi286Tg> ZDB-PUB-040708-1; (decreased size) hinfp<hi286Tg/hi286Tg> ZDB-PUB-131121-26
- hmgb1a: (decreased size) w25Tg + MO1-hmgb1a + MO2-hmgb1a ZDB-PUB-110317-43
- hmgcrb: (neural crest cell decreased distribution) hmgcrb<s617/s617> ZDB-PUB-160805-4; (neural crest cell migration delayed) hmgcrb<s617/+> ZDB-PUB-160805-4; (neural crest cell decreased amount) hmgcrb<s617/s617> ZDB-PUB-160805-4; 3 more
- hnf1ba: (decreased size) hnf1ba<hi548Tg/hi548Tg> ZDB-PUB-040708-1
- hook2: (morphology) WT + MO2-hook2 ZDB-PUB-190125-5
- hoxa13a: (decreased size) WT + MO1-hoxa13a ZDB-PUB-090227-5
- hoxa13b: (decreased size) WT + MO1-hoxa13b ZDB-PUB-090227-5
- hps5: (melanocyte decreased amount) hps5<m454/m454> (AB) ZDB-PUB-970210-10
- hsbp1b: (deformed) WT + MO1-hsbp1b + MO4-tp53 ZDB-PUB-140303-9; (deformed) WT + MO1-hsbp1b ZDB-PUB-140303-9; (deformed) WT + MO2-hsbp1b + MO4-tp53 ZDB-PUB-140303-9; 1 more
- hsd17b4: (decreased size) WT + MO1-hsd17b4 ZDB-PUB-160812-13
- hsp90aa1.1: (necrotic) WT + MO3-hsp90aa1.1 ZDB-PUB-081203-33; (decreased size) WT + MO3-hsp90aa1.1 ZDB-PUB-070629-25
- hsp90ab1: (decreased size) WT + MO3-hsp90ab1 ZDB-PUB-070629-25
- hspa5: (necrotic) hspa5<hi1743Tg/hi1743Tg> ZDB-PUB-040708-1; (color) hspa5<hi1743Tg/hi1743Tg> ZDB-PUB-040708-1
- hspa8: (decreased size) hspa8<ouc9/ouc9> ZDB-PUB-221018-40; (decreased size) hspa8<ouc9/+>; hspa8<ouc8/ouc8>; hspa8<ouc7/+> ZDB-PUB-221018-40; (decreased size) hspa8<ouc9/ouc9>; hspa8<ouc7/ouc7> ZDB-PUB-221018-40; 6 more
- hspa9: (decreased size) hspa9<hi2473Tg/hi2473Tg> ZDB-PUB-040708-1
- htt: (decreased size) WT + MO1-htt ZDB-PUB-070629-2; (neuroblast dispersed) AB + MO1-htt ZDB-PUB-120406-1; (decreased size) WT + MO2-htt ZDB-PUB-070629-2; 2 more
- hup: (decreased size) hup<m438/m438> (AB) ZDB-PUB-970210-10; (decreased size) hup<m420/m420> (AB) ZDB-PUB-970210-10; (decreased size) hup<m568/m568> (AB) ZDB-PUB-970210-10
- hyd: (decreased length) hyd<m205/m205> (AB) ZDB-PUB-970210-31
- iars1 (isoleucyl-tRNA synthetase 1): (decreased size) iars1<y68/y68> ZDB-PUB-160130-9; (increased amount) iars1<y68/y68> ZDB-PUB-160130-9
- id3: (decreased size) WT + MO1-id3 ZDB-PUB-101115-13
- ids: (increased amount) ids<ia200/ia200> ZDB-PUB-240417-9; (deformed) WT + MO1-ids ZDB-PUB-090921-29
- ift122: (increased size) AB/TL + MO1-ift122 ZDB-PUB-100525-17; (increased size) AB/TL + MO2-ift122 ZDB-PUB-100525-17
- ift172: (hemorrhagic) ift172<hi2211Tg/hi2211Tg> ZDB-PUB-181221-9
- ift81: (hemorrhagic) WT + MO1-ift81 ZDB-PUB-181221-9
- ihha: (morphology) em2Tg + MO1-ihha + MO4-tp53 ZDB-PUB-180331-4
- ikbkb: (hemorrhagic) ikbkb<sq302/sq302>; sd2Tg; y1Tg ZDB-PUB-170817-11; (hemorrhagic) ikbkb<sq302/sq302> ZDB-PUB-170817-11
- il1b: (decreased amount) il1b<phk2/phk2> ZDB-PUB-220715-2
- il34: (microglial cell decreased amount) il34<re03/re03>; gl22Tg ZDB-PUB-190216-3; (macrophage decreased amount) il34<hkz11/hkz11> ZDB-PUB-180913-20; (macrophage migration decreased duration) il34<hkz11/hkz11>; hkz15Tg ZDB-PUB-180913-20; 1 more
- impdh1a: (melanocyte increased amount) AB + MO1-impdh1a ZDB-PUB-150226-2
- inka1a: (decreased size) WT + MO1-inka1a ZDB-PUB-070303-29
- inka1b: (mesoderm decreased amount) inka1b<zf3709/zf3709> (TU) ZDB-PUB-220712-4
- inpp5ka: (decreased size) AB + MO2-inpp5ka ZDB-PUB-170214-14
- ints7: (decreased width) ints7<hi1548Tg/hi1548Tg> ZDB-PUB-040708-1
- ip6k2a: (decreased size) WT + MO3-ip6k2a ZDB-PUB-101101-11
- irf2bpl: (increased amount) irf2bpl<uab501/uab501> (AB) ZDB-PUB-220120-6
- irf8: (macrophage decreased amount) irf8<st95/st95>; gl22Tg ZDB-PUB-150124-3; (macrophage absent) irf8<st95/st95>; gl22Tg ZDB-PUB-150124-3
- isl1a: (decreased size) isl1a<sa29/sa29> ZDB-PUB-131029-13
- itgb1b: (morphology) WT + MO2-itgb1b ZDB-PUB-100929-2; (morphology) WT + MO3-itgb1b ZDB-PUB-100929-2
- jag1b: (decreased amount) jag1b<b1105/b1105> ZDB-PUB-221230-3; (decreased amount) jag1b<b1105/b1105> ZDB-PUB-191204-12
- josd1: (decreased size) AB + MO1-josd1 ZDB-PUB-100105-30
- josd2: (malformed) AB + MO1-josd2 ZDB-PUB-100105-30
- jun: (increased size) TU + MO2-jun ZDB-PUB-080326-27
- kars1: (decreased size) kars1<omf1/omf1> (NHGRI-1) ZDB-PUB-210629-14; (decreased size) kars1<omf3/omf3> (NHGRI-1) ZDB-PUB-210629-14; (decreased size) kars1<omf2/omf2> (NHGRI-1) ZDB-PUB-210629-14; 2 more
- katnip: (decreased size) WT + MO1-katnip ZDB-PUB-160602-19; (decreased size) WT + MO2-katnip ZDB-PUB-160602-19
- kcna2a: (decreased amount) AB + MO1-kcna2a ZDB-PUB-170223-7
- kctd10: (decreased size) kctd10<zf558/zf558> ZDB-PUB-140318-20; (decreased size) WT + MO2-kctd10 ZDB-PUB-140513-196
- kctd13: (increased size) WT + MO1-kctd13 ZDB-PUB-120522-13; (increased size) WT + MO1-kctd13 ZDB-PUB-150506-17
- kdm6a: (lacks all parts of type Meckel's cartilage) AB/TL + MO3-kdm6a + MO4-kdm6a ZDB-PUB-150515-6; (lacks all parts of type ceratohyal cartilage) AB/TL + MO3-kdm6a + MO4-kdm6a ZDB-PUB-150515-6; (lacks all parts of type pharyngeal arch 3-7) AB/TL + MO3-kdm6a + MO4-kdm6a ZDB-PUB-150515-6; 2 more
- kics2: (increased amount) AB/EKW + MO1-kics2 ZDB-PUB-250119-2
- kif11 (kinesin family member 11): (decreased size) kif11<hi486Tg/hi486Tg> ZDB-PUB-040708-1
- kif14: (decreased size) kif14<sa24165/sa24165> ZDB-PUB-181103-10; (decreased size) WT + MO1-kif14 ZDB-PUB-181103-10
- kif23: (flat) kif23<hi1730Tg/hi1730Tg> ZDB-PUB-040708-1
- kif2a: (decreased size) kif2a<lv102/lv102> ZDB-PUB-210819-1; (absent) kif2a<lv102/lv102> ZDB-PUB-210819-1
- kif5ba: (flattened) kif5ba<ae12/ae12> ZDB-PUB-170718-1; (decreased size) kif5ba<ae11/ae11> (AB) ZDB-PUB-150809-7; (decreased size) kif5ba<ae12/ae12> (AB) ZDB-PUB-150809-7; 1 more
- kif7 (kinesin family member 7): (decreased size) WT + MO1-kif7 ZDB-PUB-131107-5
- kita: (melanocyte mislocalised) kita<j1e60/j1e60> ZDB-PUB-090324-10; (melanocyte absent) kita<b5/b5> (AB) ZDB-PUB-990830-7
- klf6a: (edematous) gz15Tg + MO4-klf6a ZDB-PUB-100504-13; (decreased size) gz15Tg + MO4-klf6a ZDB-PUB-100504-13
- kmt2a: (deformed) WT + MO1-kmt2a ZDB-PUB-110803-6; (deformed) WT + MO2-kmt2a ZDB-PUB-110803-6
- kmt2d: (decreased size) kmt2d<zy59/zy59> (AB) ZDB-PUB-190904-3; (lacks all parts of type Meckel's cartilage) AB/TL + MO2-kmt2d + MO3-kmt2d ZDB-PUB-150515-6; (lacks all parts of type ceratohyal cartilage) AB/TL + MO2-kmt2d + MO3-kmt2d ZDB-PUB-150515-6; 6 more
- knl1: (decreased size) knl1<ulb9/ulb9> ZDB-PUB-191108-31; (decreased size) knl1<ulb10/ulb10> ZDB-PUB-191108-31
- knz: (decreased size) knz<tft78/tft78> (AB) ZDB-PUB-110119-23
- kri1: (decreased size) kri1<hi2155Tg/hi2155Tg> ZDB-PUB-040708-1; (morphology) kri1<cas002/cas002> ZDB-PUB-150704-3
- lamb1a: (cuboid) lamb1a<hi1113bTg/hi1113bTg> ZDB-PUB-040708-1; (decreased size) lamb1a<hi1113bTg/hi1113bTg> ZDB-PUB-040708-1
- lamc1: (edematous) lamc1<hi2557Tg/hi2557Tg> ZDB-PUB-040708-1; (flat) lamc1<hi2557Tg/hi2557Tg> ZDB-PUB-040708-1; (swollen) lamc1<hi2557Tg/hi2557Tg> ZDB-PUB-040708-1
- larp6a: (absent) larp6a<kg139/kg139> (AB) ZDB-PUB-200216-3
- lars1b (leucyl-tRNA synthetase 1b): (decreased size) lars1b<cq68/cq68> ZDB-PUB-180929-2; (decreased diameter) lars1b<oi3/oi3> (AB) ZDB-PUB-210418-12
- lasp1: (decreased size) AB + MO1-lasp1 + MO2-lasp1 ZDB-PUB-230122-16; (decreased size) AB + MO1-lasp1 + MO2-lasp1 + MO4-tp53 ZDB-PUB-230122-16
- leo1: (melanocyte decreased amount) leo1<la1186/la1186> ZDB-PUB-100302-4; (xanthophore decreased amount) leo1<la1186/la1186> ZDB-PUB-100302-4; (melanoblast decreased amount) leo1<la1186/la1186> ZDB-PUB-100302-4
- lft2: (morphology) WT + TALEN1-lft2 ZDB-PUB-140820-8
- lgi1a: (decreased size) TU + MO2-lgi1a ZDB-PUB-100910-37
- lin28ab: (decreased size) AB + MO3-lin28ab ZDB-PUB-140429-12
- lin28b: (decreased size) AB + MO1-lin28b ZDB-PUB-140429-12
- lin9: (decreased size) AB/TU + MO1-lin9 ZDB-PUB-090318-10; (decreased size) AB/TU + MO2-lin9 ZDB-PUB-090318-10
- lman2la: (decreased size) lman2la<hi472Tg/hi472Tg> ZDB-PUB-040708-1
- lmo2: (increased size) lmo2<vu270/vu270> (AB) ZDB-PUB-120724-24; (edematous) lmo2<vu270/vu270> (AB) ZDB-PUB-120724-24; (increased size) lmo2<vu270/vu270>; s843Tg ZDB-PUB-120724-24; 1 more
- lmo4la: (increased size) WT + MO2-lmo4a + MO3-lmo4a ZDB-PUB-070820-2; (morphology) WT + MO2-lmo4a + MO3-lmo4a ZDB-PUB-070820-2
- lmo7b: (morphology) WT + MO1-lmo7b ZDB-PUB-081203-21
- lmx1a: (decreased amount) AB + MO1-lmx1a ZDB-PUB-190804-2
- lnc.tie1 (lnc RNA tyrosine kinase with immunoglobulin-like and EGF-like domains 1, antisense): (increased amount) WT + MO1-lnc.tie1 + MO2-lnc.tie1 ZDB-PUB-180508-3; (decreased amount) WT + MO1-lnc.tie1 + MO2-lnc.tie1 ZDB-PUB-180508-3
- LOC108190122: (neoplastic) gin1<zf56/+> ZDB-PUB-060816-4
- lpar1: (circular) lpar1<vu374/vu374> ZDB-PUB-160324-4; (circular) AB + MO1-lpar1 ZDB-PUB-160324-4
- lrp4: (skeletal element morphology) AB + MO1-lrp4 ZDB-PUB-181018-5
- lrp5: (deformed) lrp5<biu102/biu102> (AB) ZDB-PUB-220921-10; (decreased length) AB + CRISPR3-lrp5 ZDB-PUB-210507-19; (decreased length) lrp5<sa11097/sa11097> (AB) ZDB-PUB-210507-19
- lrrk2: (morphology) AB + MO5-lrrk2 ZDB-PUB-110629-31
- ltv1: (decreased size) ltv1<swu54/swu54> (TU) ZDB-PUB-211026-10; (decreased width) ltv1<hi239Tg/hi239Tg> ZDB-PUB-040708-1; (decreased size) ltv1<hi239Tg/hi239Tg> ZDB-PUB-040708-1; 1 more
- lyo: (decreased size) lyo<tft69/tft69> (AB) ZDB-PUB-110119-23
- lzic (leucine zipper and CTNNBIP1 domain containing): (decreased size) WIK/AB + MO1-lzic ZDB-PUB-050607-10; (decreased size) WIK/AB + MO2-lzic ZDB-PUB-050607-10
- lzts2a (leucine zipper, putative tumor suppressor 2a): (decreased size) WT + MO1-lzts2a ZDB-PUB-111117-24
- macc1: (hypoplastic) WT + MO1-macc1 ZDB-PUB-130416-20; (anterior side collapsed) WT + MO1-macc1 ZDB-PUB-130416-20
- mafba (MAF bZIP transcription factor Ba): (decreased amount) mafba<hzu17/hzu17> ZDB-PUB-211129-55; (increased amount) mafba<hzu17/hzu17> ZDB-PUB-211129-55
